Organism: Homo sapiens
Source: Enrichr library PFOCR Pathways 2023
Set type: genes read from a pathway figure of a published paper
Resource: https://pfocr.wikipathways.org/

Genes (10):
TGFB3, PPARA, LEPR, SMAD3, SOCS3, AKT2, IGF2BP3, WNT10A, LPL, GHR

Gene set: PMC3976829 F4
Study: PMC3976829
